Glomus tympanicum tumor
Homo sapiens, Enrichr library Rare Diseases AutoRIF ARCHS4 Predictions

Set type: genes associated with a disease
Resource: https://amp.pharm.mssm.edu/geneshot/

Genes (200):
PARP4, PRR13, PRR15L, ACP5, ATP2A3, OAZ1, APOBR, IGHA2, SYNGR2, CLCA4, PHGR1, SPI1, IFNGR2, RPS6KA1, LAPTM5, RAB25, ARHGAP30, KRT78, CDH17, MALL, SLC26A3, VDR, STAT6, CDX1, SLC60A1,
CTSZ, IL10RB, RHOG, RAPGEF1, HLA-DPA1, CTSH, HLA-DPB1, LSP1, FAM3D, EPCAM, HSD11B2, ITGAM, MAP4K1, PLS1, HLA-DMB, MMP12, IL13RA1, ESRRA, IGHA1, PSD4, PPM1M, GUCY2C, DENND1C, SPRR3, TEP1,
ARHGAP4, SH3BP1, ARHGAP27, SUCLG2, ARPC4, GRK2, S100A11, DNM2, CEACAM1, IGHV3-23, ACTR3, STXBP2, HTATIP2, IL27RA, IGKV3-20, HLA-DRB1, SYK, CCL17, LY75, ANXA11, SLC25A5, CLDN23, MUC21, ASPN, IGKV1-5,
PLEKHO2, CD84, LGALS4, LCP1, CCR1, CD1B, GM2A, CD53, IFI30, RUFY4, TNFRSF14, B3GNT3, KRT20, IGKV1D-39, FXYD3, POF1B, PRKCD, IL6R, HCLS1, TSPAN8, CORO1A, CAPZB, TCIRG1, GPR160, PLCB2,
ARHGAP45, MRC1, MBD2, KLK12, MYD88, GPSM3, RASSF5, GSTK1, SASH3, MISP, ARAP1, CRNN, TRIM31, WDFY4, SECTM1, VASP, IRF9, CLRN3, VILL, GSTO1, SETD3, CISD3, IGHV3-7, FPR3, MAPK13,
CCDC88B, FCGBP, ZG16, PTPN6, CD1A, WAS, CDC42EP5, NCKAP1L, LAP3, CRYBG1, KCNK13, IGKV2-28, PSMA5, DOCK2, FUT3, MUC13, FAM78A, TMEM238L, LGALS9, SLC15A3, MAN2B1, NXPE4, CARMIL2, M6PR, ST6GALNAC1,
CD4, TMEM54, BCAP31, SLC37A2, PPP1R14D, ITGAX, SDCBP2, GPA33, CLDN7, MYO7B, TREM2, ZNF366, CLEC10A, TNFRSF10A, TAP1, GPR15LG, TFEB, CYTH1, ACSL5, CDX2, LYPD8, MLX, IGKV3-11, SLAMF8, RAP1A,
KLK13, CD209, MYO1D, IGKC, ADCY7, IGHV3-74, POLD4, SPN, KCNQ1, PSME2, EFHD2, TMEM127, ST14, KCNAB2, PSME1, CD1E, IKBKE, SQOR, ARPC1B, CA4, CCDC69, HLA-B, HLA-A, MGAT1, SCAMP2
